GO term: cell periphery
Species: Aspergillus nidulans FGSC A4
Database: Gene Ontology annotations
Description: The broad region around and including the plasma membrane of a cell, encompassing the cell cortex (inside the cell), the plasma membrane, and any external encapsulating structures.
Identifier: GO:0071944
Parent terms: is a cellular anatomical structure
Child terms with annotated genes: plasma membrane (546); cell cortex (117)
Aspect: cellular component
Further genes annotated only to more specific terms: 623
Evidence codes: IBA biological aspect of ancestor; IEA electronic annotation

Genes annotated directly (4):
- ANIA_07783 (putative Rho guanyl nucleotide exchange factor): is active in, IBA
- ANIA_03927 (inositol phosphosphingolipid phospholipase): is active in, IBA; IEA
- rom2 (putative Rho guanyl nucleotide exchange factor (Rom2)): is active in, IBA
- ANIA_02918 (chaperonin-containing T-complex subunit CCT4): is active in, IEA

Genes annotated directly: located in, IEA (9):
- rgd1 (putative Rho GTPase activator (Rgd1))
- ANIA_05529 (serine/threonine protein kinase CBK1)
- ANIA_05678 (amino acid permease GAP1)
- aps2
- kin1 (protein kin1)
- ANIA_03746 (putative Rho GTPase activator (Bem2))
- ANIA_01025 (putative Rho GTPase activator Rga)
- ANIA_06853 (CRAL/TRIO domain protein)
- ANIA_05787 (GTPase-activating protein BEM3)
